# MCL1

Organism: Homo sapiens
Source: miEAA, NPInter mature

microRNAs (189):
hsa-miR-101-3p, hsa-miR-103a-2-5p, hsa-miR-10a-3p, hsa-miR-1185-5p, hsa-miR-1200, hsa-miR-1207-3p, hsa-miR-1208, hsa-miR-1226-3p, hsa-miR-1236-3p, hsa-miR-1251-5p, hsa-miR-1252-5p, hsa-miR-125a-3p, hsa-miR-125b-1-3p, hsa-miR-1264, hsa-miR-1266-5p, hsa-miR-1270, hsa-miR-1278, hsa-miR-128-3p, hsa-miR-1288-3p, hsa-miR-1289, hsa-miR-1297, hsa-miR-1303, hsa-miR-130a-3p, hsa-miR-130b-3p, hsa-miR-1324,
hsa-miR-133a-3p, hsa-miR-133b, hsa-miR-135a-5p, hsa-miR-135b-3p, hsa-miR-139-3p, hsa-miR-142-3p, hsa-miR-146a-3p, hsa-miR-148a-3p, hsa-miR-153-3p, hsa-miR-1537-3p, hsa-miR-15b-3p, hsa-miR-16-2-3p, hsa-miR-181a-3p, hsa-miR-181b-5p, hsa-miR-181c-3p, hsa-miR-181d-5p, hsa-miR-186-3p, hsa-miR-1909-3p, hsa-miR-192-3p, hsa-miR-193a-3p, hsa-miR-193b-3p, hsa-miR-19a-3p, hsa-miR-204-5p, hsa-miR-20a-3p, hsa-miR-211-5p,
hsa-miR-215-5p, hsa-miR-217-5p, hsa-miR-218-2-3p, hsa-miR-22-3p, hsa-miR-224-3p, hsa-miR-2276-3p, hsa-miR-25-3p, hsa-miR-26a-1-3p, hsa-miR-26a-2-3p, hsa-miR-26b-3p, hsa-miR-29a-3p, hsa-miR-29b-1-5p, hsa-miR-29b-2-5p, hsa-miR-29c-3p, hsa-miR-300, hsa-miR-30d-3p, hsa-miR-3121-3p, hsa-miR-3125, hsa-miR-3126-3p, hsa-miR-3132, hsa-miR-3144-3p, hsa-miR-3148, hsa-miR-3150a-3p, hsa-miR-3153, hsa-miR-3163,
hsa-miR-3167, hsa-miR-3168, hsa-miR-3169, hsa-miR-3188, hsa-miR-3198, hsa-miR-32-3p, hsa-miR-320a-3p, hsa-miR-320b, hsa-miR-320c, hsa-miR-320d, hsa-miR-323a-3p, hsa-miR-339-3p, hsa-miR-34a-3p, hsa-miR-361-3p, hsa-miR-363-3p, hsa-miR-367-3p, hsa-miR-3679-3p, hsa-miR-369-3p, hsa-miR-374a-3p, hsa-miR-374b-3p, hsa-miR-376c-3p, hsa-miR-381-3p, hsa-miR-383-5p, hsa-miR-423-3p, hsa-miR-4261,
hsa-miR-4262, hsa-miR-4270, hsa-miR-4273, hsa-miR-4277, hsa-miR-4282, hsa-miR-4287, hsa-miR-4297, hsa-miR-4307, hsa-miR-4309, hsa-miR-4319, hsa-miR-432-3p, hsa-miR-4324, hsa-miR-4325, hsa-miR-4465, hsa-miR-448, hsa-miR-455-3p, hsa-miR-466, hsa-miR-485-3p, hsa-miR-488-3p, hsa-miR-493-3p, hsa-miR-495-3p, hsa-miR-497-3p, hsa-miR-510-5p, hsa-miR-511-5p, hsa-miR-513a-3p,
hsa-miR-513b-5p, hsa-miR-514a-3p, hsa-miR-514b-3p, hsa-miR-517-5p, hsa-miR-518a-3p, hsa-miR-518c-3p, hsa-miR-519b-3p, hsa-miR-519c-3p, hsa-miR-520d-3p, hsa-miR-520f-3p, hsa-miR-524-3p, hsa-miR-527, hsa-miR-545-3p, hsa-miR-548a-5p, hsa-miR-548b-3p, hsa-miR-548c-3p, hsa-miR-548d-3p, hsa-miR-548h-5p, hsa-miR-548i, hsa-miR-548j-5p, hsa-miR-548k, hsa-miR-548n, hsa-miR-548p, hsa-miR-548v, hsa-miR-548w,
hsa-miR-548x-3p, hsa-miR-549a-3p, hsa-miR-559, hsa-miR-561-3p, hsa-miR-573, hsa-miR-575, hsa-miR-577, hsa-miR-578, hsa-miR-582-3p, hsa-miR-588, hsa-miR-589-3p, hsa-miR-596, hsa-miR-600, hsa-miR-603, hsa-miR-615-3p, hsa-miR-622, hsa-miR-623, hsa-miR-624-3p, hsa-miR-626, hsa-miR-645, hsa-miR-655-3p, hsa-miR-664a-3p, hsa-miR-670-3p, hsa-miR-744-3p, hsa-miR-760,
hsa-miR-767-3p, hsa-miR-769-3p, hsa-miR-873-5p, hsa-miR-876-3p, hsa-miR-877-3p, hsa-miR-885-3p, hsa-miR-92a-1-5p, hsa-miR-92a-2-5p, hsa-miR-92b-3p, hsa-miR-935, hsa-miR-939-5p, hsa-miR-940, hsa-miR-942-5p, hsa-miR-944
